Organism: Homo sapiens
Source: Harmonizome dataset GO Biological Process Annotations 2015
Set type: biological process

Genes (7):
UGT1A1, UGT1A4, HMOX1, BLVRA, HMOX2, BLVRB, AMBP

Gene list: porphyrin-containing compound catabolic process
The chemical reactions and pathways resulting in the breakdown of any member of a large group of derivatives or analogs of porphyrin. Porphyrin consists of a ring of four pyrrole nuclei linked each to the next at their alpha positions through a methine group. (Gene Ontology, GO_0006787)
Link: http://amigo.geneontology.org/amigo/term/GO:0006787
